Organism: Danio rerio
Source: FishEnrichr library Anatomy GeneRIF Predicted zscore
Set type: genes predicted for the term from their co-expression with genes already linked to it

Genes (22):
cdh5, draxina, emx3, epas1b, fbn3, fgf5, heg1, hmcn2, kdm6ba, klf7a, lrp5, mef2cb, mul2, nrarpb, ntn1b, pax3b, pth4, slit1a, tgfb1a, thpo, trpv4, vgll4a

Set: ventral hypothalamic zone
